Organism: Homo sapiens
Source: Harmonizome dataset GO Biological Process Annotations 2025
Set type: biological process
Association: gene-biological process associations from curated gene annotations
Measurement: association by literature curation

Genes (13):
ACTR5, ERCC1, MC1R, CUL4B, SIRT1, XPC, INO80, POLD3, DDB1, H2AC25, DDB2, XPA, POLA1

Gene list: UV-damage excision repair
A DNA repair process that is initiated by an endonuclease that introduces a single-strand incision immediately 5' of a UV-induced damage site. UV-damage excision repair acts on both cyclobutane pyrimidine dimers (CPDs) and pyrimidine-pyrimidone 6-4 photoproducts (6-4PPs). (Gene Ontology, GO_0070914)
Link: http://amigo.geneontology.org/amigo/term/GO:0070914
